# Neurofibromatoses

Organism: Homo sapiens
Source: DisGeNET, all sources
Class: Neoplastic Process

Score 0.3 or more (1):
- NF1 (neurofibromin 1)

Score 0.1 to 0.3 (3):
- NF2 (NF2, moesin-ezrin-radixin like (MERLIN) tumor suppressor)
- APC (APC regulator of Wnt signaling pathway)
- CDKN2A (cyclin dependent kinase inhibitor 2A)

Score below 0.1, mostly text-mined (131):
- TP53 (tumor protein p53)
- BRAF (B-Raf proto-oncogene, serine/threonine kinase)
- EGFR (epidermal growth factor receptor)
- PAK1 (p21 (RAC1) activated kinase 1)
- PTPN11 (protein tyrosine phosphatase non-receptor type 11)
- KRAS (KRas proto-oncogene, GTPase)
- MDK (midkine)
- NFIC (nuclear factor I C)
- NGF (nerve growth factor)
- PDGFRA (platelet derived growth factor receptor alpha)
- S100B (S100 calcium binding protein B)
- SPRED1 (sprouty related EVH1 domain containing 1)
- CCND1 (cyclin D1)
- CDKN2B (cyclin dependent kinase inhibitor 2B)
- EGF (epidermal growth factor)
- FGF2 (fibroblast growth factor 2)
- FN1 (fibronectin 1)
- KIT (KIT proto-oncogene, receptor tyrosine kinase)
- MLH1 (mutL homolog 1)
- PDGFRB (platelet derived growth factor receptor beta)
- RET (ret proto-oncogene)
- S100A1 (S100 calcium binding protein A1)
- SOX9 (SRY-box transcription factor 9)
- TOP2A (DNA topoisomerase II alpha)
- VEGFA (vascular endothelial growth factor A)
- EED (embryonic ectoderm development)
- SUZ12 (SUZ12 polycomb repressive complex 2 subunit)
- SMUG1 (single-strand-selective monofunctional uracil-DNA glycosylase 1)
- ALDH1A1 (aldehyde dehydrogenase 1 family member A1)
- AR (androgen receptor)
- ATM (ATM serine/threonine kinase)
- ATRX (ATRX chromatin remodeler)
- BTF3P11 (basic transcription factor 3 pseudogene 11)
- RUNX1 (RUNX family transcription factor 1)
- CD38 (CD38 molecule)
- CD44 (CD44 molecule (IN blood group))
- CDC42 (cell division cycle 42)
- CDK4 (cyclin dependent kinase 4)
- CTNNB1 (catenin beta 1)
- EPHB2 (EPH receptor B2)
- ERBB2 (erb-b2 receptor tyrosine kinase 2)
- EVI2B (ecotropic viral integration site 2B)
- EZH2 (enhancer of zeste 2 polycomb repressive complex 2 subunit)
- FAP (fibroblast activation protein alpha)
- FOXG1 (forkhead box G1)
- MLANA (melan-A)
- FOLH1 (folate hydrolase 1)
- G6PD (glucose-6-phosphate dehydrogenase)
- GHSR (growth hormone secretagogue receptor)
- GNA12 (G protein subunit alpha 12)
- CXCR3 (C-X-C motif chemokine receptor 3)
- GRN (granulin precursor)
- GSTP1 (glutathione S-transferase pi 1)
- MSH6 (mutS homolog 6)
- HGF (hepatocyte growth factor)
- NRG1 (neuregulin 1)
- IFI27 (interferon alpha inducible protein 27)
- IGF1R (insulin like growth factor 1 receptor)
- LBR (lamin B receptor)
- LEP (leptin)
- MDM2 (MDM2 proto-oncogene)
- MEN1 (menin 1)
- MMP13 (matrix metallopeptidase 13)
- NFIA (nuclear factor I A)
- NFIB (nuclear factor I B)
- NFIX (nuclear factor I X)
- NTRK3 (neurotrophic receptor tyrosine kinase 3)
- TNFRSF11B (TNF receptor superfamily member 11b)
- SERPINE1 (serpin family E member 1)
- PAX6 (paired box 6)
- PDGFA (platelet derived growth factor subunit A)
- PGR (progesterone receptor)
- PIK3CA (phosphatidylinositol-4,5-bisphosphate 3-kinase catalytic subunit alpha)
- PKD1 (polycystin 1, transient receptor potential channel interacting)
- PLG (plasminogen)
- SERPINF2 (serpin family F member 2)
- PPARD (peroxisome proliferator activated receptor delta)
- PRKAR1A (protein kinase cAMP-dependent type I regulatory subunit alpha)
- MAPK1 (mitogen-activated protein kinase 1)
- MAP2K7 (mitogen-activated protein kinase kinase 7)
- PSMD9 (proteasome 26S subunit, non-ATPase 9)
- PTN (pleiotrophin)
- RASA1 (RAS p21 protein activator 1)
- SCN5A (sodium voltage-gated channel alpha subunit 5)
- CXCL12 (C-X-C motif chemokine ligand 12)
- SDHB (succinate dehydrogenase complex iron sulfur subunit B)
- SDHC (succinate dehydrogenase complex subunit C)
- SDHD (succinate dehydrogenase complex subunit D)
- SMARCA2 (SWI/SNF related BAF chromatin remodeling complex subunit ATPase 2)
- SMARCB1 (SWI/SNF related BAF chromatin remodeling complex subunit B1)
- SPP1 (secreted phosphoprotein 1)
- SST (somatostatin)
- STAT3 (signal transducer and activator of transcription 3)
- AURKA (aurora kinase A)
- CNTN2 (contactin 2)
- TGFA (transforming growth factor alpha)
- TGFB1 (transforming growth factor beta 1)
- NKX2-1 (NK2 homeobox 1)
- TLE1 (TLE family member 1, transcriptional corepressor)
- TTN (titin)
- USF1 (upstream transcription factor 1)
- VDR (vitamin D receptor)
- VHL (von Hippel-Lindau tumor suppressor)
- WT1 (WT1 transcription factor)
- ZMYM2 (zinc finger MYM-type containing 2)
- CXCR4 (C-X-C motif chemokine receptor 4)
- FGF23 (fibroblast growth factor 23)
- IKBKG (inhibitor of nuclear factor kappa B kinase regulatory subunit gamma)
- RGS6 (regulator of G protein signaling 6)
- SPRY1 (sprouty RTK signaling antagonist 1)
- ZNRD2 (zinc ribbon domain containing 2)
- DCTN6 (dynactin subunit 6)
- NES (nestin)
- IMMT (inner membrane mitochondrial protein)
- SNF8 (SNF8 subunit of ESCRT-II)
- BRD4 (bromodomain containing 4)
- CD274 (CD274 molecule)
- TMED7 (transmembrane p24 trafficking protein 7)
- ATAD5 (ATPase family AAA domain containing 5)
- AZIN2 (antizyme inhibitor 2)
- ESCO1 (establishment of sister chromatid cohesion N-acetyltransferase 1)
- GADL1 (GAD like acidic amino acid decarboxylase 1)
- TICAM2 (TIR domain containing adaptor molecule 2)
- MIR10B (microRNA 10b)
- MIR210 (microRNA 210)
- MIR34A (microRNA 34a)
- MIR339 (microRNA 339)
- CDKN2B-AS1 (CDKN2B and CDKN2A antisense cis and trans regulatory RNA 1)
- TMED7-TICAM2 (TMED7-TICAM2 readthrough)
- H3P23 (H3 histone pseudogene 23)
- H3P10 (H3 histone pseudogene 10)

UMLS: C0162678
